Organism: Homo sapiens
Source: Harmonizome dataset PFOCR Pathway Figure Associations 2024
Set type: pathway
Association: protein-pathway associations extracted from figures in published literature
Measurement: association by literature curation

Genes (25):
- XPA (XPA, DNA damage recognition and repair factor)
- MUC1 (mucin 1, cell surface associated)
- BCL2 (BCL2 apoptosis regulator)
- TAF9 (TATA-box binding protein associated factor 9)
- TES (testin LIM domain protein)
- EVL (Enah/Vasp-like)
- ESR1 (estrogen receptor 1)
- YBX1 (Y-box binding protein 1)
- JUP (junction plakoglobin)
- IRS1 (insulin receptor substrate 1)
- IL6ST (interleukin 6 cytokine family signal transducer)
- FBP1 (fructose-bisphosphatase 1)
- RNF14 (ring finger protein 14)
- GLUL (glutamate-ammonia ligase)
- LRP2 (LDL receptor related protein 2)
- PLAT (plasminogen activator, tissue type)
- ERBB3 (erb-b2 receptor tyrosine kinase 3)
- MRFAP1L1 (Morf4 family associated protein 1 like 1)
- IKBKB (inhibitor of nuclear factor kappa B kinase subunit beta)
- CCNH (cyclin H)
- MYO10 (myosin X)
- XBP1 (X-box binding protein 1)
- MYB (MYB proto-oncogene, transcription factor)
- NRIP1 (nuclear receptor interacting protein 1)
- TSNAX (translin associated factor X)

Set: PMC2808176__F1
Example of pathway segments corresponding to FALZ identified from breast cancer data (Figure drawn with Cytoscape) (Pathway Figure Optical Character Recognition, )
Study: PMC2808176
Link: https://pfocr.wikipathways.org/figures/PMC2808176__F1.html
